microRNA set: multicellular organismal response to stress
Species: Homo sapiens
Database: miEAA, miRPathDB GO Biological process mature

microRNAs (5):
- hsa-miR-29a-3p
- hsa-miR-4791
- hsa-miR-206
- hsa-miR-153-3p
- hsa-miR-34a-3p
